Relations of Homo sapiens DUSP7 in MSigDB transcription factor motif sets, through Pathway Commons

DUSP7 has its expression controlled by ARNT; E2F1; HIF1A; LEF1; MAX; MAZ; MTF1; MYC; NHLH1; SP1; TEAD1; TFAP4; TFDP1; XBP1; YY1; ZEB1; ZNF423.